Curated Gene Ontology annotations of one organism
Evidence codes: ISS sequence or structural similarity

mitochondrial inner membrane (cellular component, GO:0005743)
- MT-CYB (Cytochrome b): located in, ISS

Organism: Microtus cabrerae
